Organism: Mus musculus
Source: Enrichr library ChEA 2022
Set type: target genes near binding peaks of a transcription factor in ChIP experiments
Resource: https://maayanlab.cloud/chea3/

Genes (1613):
Abcc4 Dcc Abcd4 Abhd11 Abhd14a Abhd2 Ablim1 Acbd4 Ccr9 Acot1 Acp5 Acp6 Acsl6 Acss1 Actc1 Actn1 Actn4 Actr1a Actr3b Actrt2 Acvr2a Adam17 Adam19 Adamts6 Adcy2
Adh7 Adipor2 Adnp Adpgk Adra2a Aebp1 Aga Agpat1 Agpat2 Agtrap Ahcy Ahdc1 Akap1 Akap12 Aktip Alcam Aldh1l2 Alms1 Amacr Amd1 Amotl2 Amt Ank3 Ankrd1 Ankrd10
Ankrd44 Ankrd52 Ankrd6 Anp32a Anxa5 Anxa6 Aoc2 Aoc3 Ap1s1 Ap3b2 Ap3s1 Apba1 Aph1a Apoa2 Apobec1 Aprt Aqp11 Arcn1 Arhgap17 Arhgap21 Arhgap24 Arhgap28 Arhgap8 Arid1a Arid3b
Arid5b Arl13b Arl2 Arl5c Arl6ip5 Armc10 Armcx1 Arnt Arrdc5 Arsa Asah1 Asb1 Asb8 Ascl2 Asns Aspm Aste1 Astn1 Asxl1 Tat Atcay Atf3 Atg10 Atg12 Atoh8
Atp10d Atp2b2 Atp6v0a1 Atp6v1a Atp6v1c2 Atp6v1f Atp8a1 Atxn1 Atxn2 Atxn7l2 Atxn7l3 Aurka Axin2 B3gnt4 B3gnt7 B4galt1 B4galt6 Bach1 Bahcc1 Baiap2 Banp Bard1 Basp1 Baz2b Bcar3
Bcas2 Bcat1 Bcat2 Bcl11a Bcl2l1 Bcl2l11 Bcl2l14 Bcl6 Bcl7c Bcs1l Bdnf Bloc1s3 Bmf Bmi1 Bmp4 Bmp8a Bmpr1b Bphl Brca1 Brdt Brwd1 Btla Btn2a2 Bub1 C1qtnf9
Cachd1 Cacna2d1 Cad Calca Calm1 Camk2b Camk2n1 Camkv Capns1 Capzb Card10 Casp1 Casp3 Casq2 Cast Cbfb Cbl Cbln1 Cbx1 Cbx5 Cbx7 Cc2d1b Ccdc38 Ccdc85a Cchcr1
Ccnb3 Ccnd2 Ccnd3 Ccni Ccnjl Cct8 Cd200r1 Cd2ap Cd38 Cd4 Cd47 Cd63 Cdc14a Cdc14b Cdc20 Cdc42ep1 Cdc42ep3 Cdc42ep4 Cdc42se1 Cdca3 Cdca7 Cdh1 Cdh13 Cdh3 Cdh6
Cdk4 Cdk5r2 Cdkn1c Cdsn Cdx1 Cdx2 Cdx4 Cdyl Cebpa Cenpl Cenpm Cept1 Cerkl Cfp Cga Chd2 Chd3 Chd7 Chek2 Chmp5 Chrna5 Chst2 Cib2 Cic Cidea
Cirbp Clcn2 Clcn5 Cldn14 Cldn19 Cldn3 Cldn4 Cldn6 Cldn7 Clec2d Clip3 Cltc Cmas Cnga1 Cnga3 Cnga4 Cnn3 Cnnm2 Cnot10 Col13a1 Col18a1 Col8a2 Commd3 Commd7 Comp
Coq10a Coq2 Coro2b Coro6 Cort Cox5b Cox6b2 Cpz Crb3 Creb3 Crebl2 Creld1 Crip2 Cripto Crispld1 Crmp1 Crocc Crtac1 Crygd Cryzl1 Csmd1 Csnk1a1 Csnk1e Cspp1 Csrp1
Cst3 Gip Ctdsp2 Ctf1 Cuedc2 Cwf19l2 Cxcl12 Cxxc4 Cxxc5 Cyb5r1 Cyb5r4 Cyp39a1 Cysltr1 Dab1 Dab2ip Dach1 Dact1 Dact2 Dag1 Dars2 Dbf4 Dclre1b Dctn2 Dcun1d3 Ddah1
Ddc Ddit3 Ddit4 Ddit4l Ddx17 Ddx20 Ddx24 Ddx42 Decr1 Decr2 Dedd Defb1 Dennd2c Det1 Dgkb Dgke Dhdh Dhrs3 Dhx32 Dhx38 Dhx9 Dido1 Dip2b Dis3 Dkk1
Dkk4 Dlc1 Dlgap2 Dlgap3 Dll1 Dll4 Dlx6 Dmc1 Dmkn Dmtn Dmxl1 Dnajb6 Dnajc3 Dnajc6 Dnmt3a Dnmt3b Dntt Dock11 Dock5 Dpf3 Dpm1 Dpp6 Dppa2 Dppa3 Dppa4
Dppa5a Drc8 Dst Dusp1 Dusp12 Dusp16 Dusp4 Dusp6 Dvl2 Dynll1 Dyrk3 Dzip1 E2f1 E2f6 Ebf2 Echdc2 Edn1 Eef2k Egln2 Egln3 Ehf Eif1 Eif2b4 Eif4a2 Elavl2
Elf1 Elk4 Ell2 Elmo1 Elovl6 Emb Eml4 Emx2 Enah Eno1 Enoph1 Enpp2 Enpp3 Eomes Hlf Epb41l3 Epc1 Epc2 Epha1 Epha2 Epha3 Epha4 Ephb4 Ephx2 Epn2
Eras Erbb4 Etv1 Etv4 Etv5 Etv6 Evc2 Evx1 Ext1 Eya1 Ezh1 Ezh2 F2rl1 Fabp3 Fancc Fancg Farp1 Fblim1 Fbxl13 Fbxo15 Fbxo27 Fbxo36 Fbxo40 Fbxo5 Fem1b
Fgd1 Fgd4 Fgd5 Fgf10 Fgf20 Fgf5 Fgfbp1 Fgfr1 Fgfr2 Fhit Fignl1 Fip1l1 Fkbp4 Fkbp7 Fli1 Flrt3 Fmn1 Fn1 Fnbp1 Fndc7 Folh1 Fos Fosl2 Foxa2 Foxb1
Foxd3 Foxd4 Foxe1 Foxh1 Foxo6 Foxp1 Frat2 Frmd4b Frmd6 Frrs1 Fryl Frzb Fscn1 Fstl1 Ftsj3 Fubp3 Fundc1 FUT10 Fut2 Fut8 Fut9 Fzd10 Fzd2 Fzd7 Fzd8
G6pc2 Gabpb2 Gabrb2 Gabrp Gad2 Gadd45g Galnt1 Gas1 Gas6 Gata6 Gbp2b Gbp5 Gbx2 Gclm Gcnt2 Gdf3 Gdi2 Gemin7 Gfpt2 Gimap4 Gja1 Gjb3 Gjb4 Gjb5 Gli1
Glra2 Glrx2 Glul Gna13 Gna14 Gnai1 Gnat1 Gng13 Gng2 Gpa33 Gpc4 Gpc6 Gpd2 Gpkow Gpr137 Gpr150 Gpr180 Gpr19 Gpr21 Gprc5a Gprc5c Gpx4 Gramd1a Grap2 Grhl2
Grhl3 Gria2 Gria3 Grik4 Grm4 Grm6 Grm8 Grsf1 Gsc Gse1 Gsta4 Gtf2b Gtf2e2 Gtf2ird2 Gtf3a Gtpbp1 Gzf1 H6pd Habp4 Hacl2 Has3 Hax1 Hbs1l Hck Hdac1
Hdgfl1 Hdlbp Hectd3 Hecw1 Heg1 Hemgn Hes1 Hes3 Hes5 Hexa Hexb Hexim2 Hgd Hhip Hirip3 Hivep1 Hivep2 Hivep3 Hk1 Hk2 Hmg20b Hmga2 Hmgcr Hormad2 Hoxa10
Hoxa11 Hoxa3 Hoxa5 Hoxa7 Hoxa9 Hoxb1 Hoxb13 Hoxb2 Hoxb3 Hoxb4 Hoxb6 Hoxb7 Hoxb8 Hoxc11 Hoxc12 Hoxc4 Hoxc5 Hoxc6 Hoxc9 Hoxd10 Hoxd11 Hoxd12 Hoxd3 Hoxd4 Hoxd9
Hs3st3a1 Hs6st1 Hs6st2 Hsp90aa1 Hsp90ab1 Hspa2 Hspb1 Hspb8 Htr1b Hvcn1 Hyal1 Hyal3 Dap Iapp Iars2 Icmt Id1 Ier5l Ifih1 Ifitm1 Ifitm2 Ifitm3 Ifitm5 Igf1 Igf2 Igf2bp1
Igf2bp2 Igf2bp3 Igfbp2 Igfbpl1 Il10 Il17rd Il1a Il1r1 Il20ra Il23a Il23r Il2rg Il6st Inpp5d Inppl1 Rif1 Insm1 Invs Iqck Iqgap1 Iqgap3 Ireb2 Irgm1 Irs2 Irx2
Irx4 Islr2 Itga1 Itga9 Itgb3 Itgb6 Itgb8 Itk Itpk1 Itpka Jag1 Jakmip1 Jam2 Jam3 Jarid2 Josd1 Jun Kbtbd8 Kcmf1 Kcng3 Kcnh7 Kcnj5 Kcnk1 Kcnmb2 Kctd2
Kctd3 Kctd8 Khdrbs1 Kif11 Kif18a Kif21a Kif3a Kif5a Kifc3 Kirrel2 Kirrel3 Kit Klf12 Klf13 Klf2 Klf8 Klf9 Klhdc7a Klhdc8b Klhl2 Klhl21 Klhl26 Klhl32 Klhl34 Klhl5
Mafa Kmo Kncn Kpnb1 Krt12 Krt8 Krt9 Krtap13-1 Krtap3-3 Krtdap L1td1 L3mbtl2 Lactb2 Lama1 Lama5 Lamc2 Lamc3 Larp7 Lats2 Lbx1 Lbx2 Lcor Ldb1 Ldhal6b Ldhb
Lef1 Lefty1 Lefty2 Letmd1 Lhx4 Lima1 Liph Llgl2 Lmbrd2 Lmna Lmo3 Lmo4 Lnx2 Lonrf1 Lonrf2 Lpin1 Lpp Lrch4 Lrig3 Lrp1 Lrpap1 Lrrc2 Lrrc45 Lrrn2 Lrrtm3
Ltbp4 Luzp1 Ly6e Ly6g6d Lyrm1 Lysmd3 M6pr Mad1l1 Mad2l2 Mafb Maged2 Magi1 Maml1 Map3k8 Map4k3 Map4k4 Mapk4 Mapkap1 Ebf3 Marcks Max Mbd6 Mbtd1 Mbtps2 Mcam
Mcc Mcf2 Mcf2l Mcl1 Mcm2 Mdfic Mdk Mdm4 Med12 Med19 Mef2c Mef2d Megf9 Meis1 Meox2 Mesp1 Mfge8 Mgat3 Mgat4a Mgat4c Mgat5b Mgrn1 Mgst3 Mid1 Midn
Mkks Mknk1 Mkrn1 Mlh3 Mllt10 Mllt11 Mllt3 Mllt6 Mmp11 Mnt Moap1 Mobp Mocos Mog Mon2 Mospd3 Mpeg1 Mpp2 Mrm1 Mrpl36 Ms4a10 Msgn1 Msh6 Msx1 Msx2
Mta3 Mtf1 Mthfd1l Mthfr Mtmr11 Mtnr1a Mtrf1l Mtss1 Mtus1 Muc1 Mxi1 Mybl2 Mybph Mycn Myd88 Myf5 Myh9 Myl7 Myo3b Nab2 Nanog Nanos3 Nap1l1 Nasp Nav1
Nbr1 Ncam1 Nck2 Ncoa5 Ncor2 Ndrg4 Ndst1 Ndufb4 Ndufs6 Nedd9 Nefl Nek2 Nek5 Nes Neurod1 Neurog1 Neurog2 Nfatc3 Nrf1 Nfe2l2 Nfib Nfkbia Nherf1 Nhlh2 Nhsl1
Nid2 Nin Ninj2 Nkiras2 Nkx1-2 Nkx2-2 Nkx6-1 Nlgn3 Nlrc4 Nme4 Nodal Nog Myc Nol9 Nolc1 Nos1 Notch1 Notch4 Npr3 Nptx2 Npy Nqo2 Nr0b1 Nr2e1 Nr2f1
Nr2f2 Nr4a1 Nr4a2 Nr4a3 Tec Nr6a1 Nrarp Nrip1 Nrxn2 Nsg2 Nsmaf Nsun4 Nt5e Ntn1 Nuak1 Nucks1 Nudt1 Nudt19 Nudt3 Nufip2 Nup153 Nup210 Nxph3 Oas2 Ociad2 Ocrl
Ogt Olfml2a Olig2 Olr1 Onecut1 Opn1sw Id3 Ormdl3 Osbpl11 Osbpl1a Osbpl3 Osbpl6 Osm Osr2 Ostf1 Otop1 Otop3 Otp Otud5 Otx1 Otx2 P2ry12 P2ry2 P4ha3 Pabpc1
Pafah1b3 Pafah2 Pank4 Pag1 Parp1 Patz1 Pax2 Pax6 Pax7 Pax9 Pcbp4 Pccb Pcdh8 Pcdhb1 Pcdhga11 Pcdhga9 Pcdhgb5 Pcdhgc3 Pcdhgc4 Pcdhgc5 Pcgf1 Pcolce2 Pcyox1l Pcyt1b Pdcd7
Pdcl2 Pde1a Pde4dip Pde7a Pde8a Pde8b Pdgfa Pdgfc Pdgfrb Pdgfrl Pdha2 Pdhb Pdk1 Pdk4 Pdlim1 Pdpk1 Pdpn Pdyn Pecam1 Pef1 Peg10 Pelp1 Pepf Pex11a Pex13
Pex14 Pex3 Pfkp Ggt1 Pgm3 Phactr1 Phactr3 Phc1 Phf12 Phf13 Phf23 Phip Phldb2 Phpt1 Phtf2 Piga Pigg Pik3c2a Pik3cb Pik3cd Pim1 Pip5k1a Pipox Pitpnc1 Pitx2
Pkia Pkmyt1 Pkn2 Pknox1 Pla2g1b Pla2g2a Pla2g5 Plac1 Plcg2 Plekha1 Plekha3 Plekha7 Plekhg2 Plekhg3 Plk3 Pllp Plscr1 Pltp Plxna2 Pmp2 Pnpla3 Podxl Polr2h Pop5 Porcn
Pou2f1 Pou2f3 Pou5f1 Pou6f1 Pphln1 Ppme1 Ppp1cb Ppp1r15b Ppp1r16a Ppp1r9a Ppp2r2b Ppp2r5e Ppt1 Ppt2 Prap1 Prcc Prcp Prdm14 Prdm6 Prim2 Prkab2 Prkacb Prkar2a Prkca Pkd2
Rax Prmt8 Pros1 Prox1 Prr11 Prr13 Prrg4 Prrt1 Prss16 Prtg Prx Psmb4 Psmb7 Psmd5 Ptch1 Ptgfrn Ptgs1 Ptk7 Ptma Ptp4a2 Ptpn12 Ptpn13 Ptpn2 Ptpn4 Ptpn6
Ptprd Ptprt Ptprz1 Pura Pycr1 Rab11fip2 Rab11fip5 Rab30 Rab34 Rab38 Rab4a Rab4b Rabgap1l Rad51ap1 Raf1 Rai14 Ralgps2 Ranbp10 Rap1b Rapgef3 Rapgef5 Rarg Rasal2 Rasl11b Rassf3
Rbbp4 Rbbp5 Rbbp7 Rbm14 Rbm4 Rcn1 Rcc2 Rdx Reep3 Reg3g Rerg Rest Rfc5 Rffl Rfx3 Rfx4 Rgma Rgmb Rgs12 Rhd Rheb Rhebl1 Rhoa Rhobtb2 Rhof
Rhou Rhpn2 Ric8b Rlf Rnf135 Rnf139 Rnf182 Rnf32 Snurf Rnf44 Rnf5 Rnmt Robo1 Ror1 Rpap1 Rpe Rpia Rpl23a Rpl3 Rprm Rps19 Rps23 Rps26 Rps29 Rps6ka3
Rps6ka4 Rragd Rreb1 Rtn4 Rtp4 Runx1 Rusc2 Rxrg Rybp S100a10 S100a11 Saa4 Sall3 Sall4 Samm50 Sash1 Satb1 Saxo6 Sbk1 Scamp1 Scfd2 Scgb3a1 Scgn Schip1 Scn1a
Scn2b Scn3a Scoc Sctr Sdc4 Sdha Sdhb Sec24a Sec61g Sema4b Sema5b Sema6c Sephs2 Spic Serpinc1 Serpinh1 Sesn3 Set Sez6 Sf3b1 Sfrp1 Sfxn1 Spp1 Sgpp2 Sh2b1
Sh3bp4 Sh3kbp1 Sh3tc1 Shc3 Shc4 Shf Shh Shroom3 Sipa1l1 Sirpa Six4 Skil Slc12a6 Slc12a8 Slc15a1 Slc15a4 Slc16a12 Slc16a6 Slc16a9 Slc19a3 Slc1a3 Slc1a5 Slc22a7 Slc23a2 Slc25a12
Slc25a14 Slc25a21 Slc25a23 Slc25a27 Slc25a28 Slc25a36 Slc25a40 Slc26a5 Slc27a2 Slc29a1 Slc2a1 Slc2a12 Slc2a3 Slc30a2 Slc34a3 Slc35b4 Slc35f2 Slc37a1 Slc38a4 Slc39a14 Slc39a8 Slc3a2 Slc43a1 Slc43a2 Slc44a3
Slc45a3 Slc45a4 Slc4a11 Slc4a3 Slc5a1 Slc5a11 Slc5a6 Slc67a1 Slc6a15 Slc6a7 Slc6a9 Slc7a3 Slc7a7 Slc7a9 Slc9a2 Slc9a8 Slc9a9 Slco2a1 Slco5a1 Slpi Smad3 Smad7 Smarca2 Smarcal1 Smarcd1
Smarcd2 Smc6 Smcr8 Smg5 Smg7 Smpd4 Sms Smyd2 Snai1 Snai3 Snapc3 Snph Snrpn Snx1 Snx10 Snx13 Snx15 Snx16 Snx17 Snx24 Snx5 Soat1 Socs2 Socs3 Sorbs1
Sos1 Sox11 Sox12 Sox2 Sox30 Sox6 Sp1 Sp3 Sp8 Sp9 Spaca5 Spag9 Sparc Sparcl1 Spats1 Spc24 Spin1 Spire1 Spire2 Sppl3 Spred1 Spred2 Spry1 Spry2 Spry4
Spsb2 Sptlc2 Src Srgap3 Srms Srrm1 Ssbp3 St6gal1 St8sia1 Stac2 Stat1 Stat4 Stk35 Stk38l Stk39 Stk40 Stmn1 Stmn2 Stmn3 Stra6 Sufu Sulf1 Sulf2 Supv3l1 Susd4
Syncrip Syngr1 Sypl2 Syvn1 Taf1 Tagln3 Tal1 Tal2 Tas1r1 Tax1bp3 Tbc1d1 Tbc1d13 Tbc1d15 Tbc1d25 Tbc1d9 Tbl1x Tbl1xr1 Tbrg1 Tbx18 Tbx20 Tbx3 Tbx4 Tcap Tcea1 Tcea3
Tceal8 Tcerg1 Tcf15 Tcf3 Tcf4 Tcf7 Tcf7l2 Tdrd3 Tecta Tex14 Tex264 Tfdp1 Tfpi Tfrc Tgds Tgfbi Tgfbr3 Tgif2 Tgm2 Tgm3 Thap2 Thbs2 Thoc1 Thoc6 Thsd4
Thtpa Thumpd3 Ticam2 Tigd2 Tigd4 Timd4 Timp4 Tiparp Tktl2 Tle1 Tle3 Tll2 Tlx1 Tm2d2 Tmbim1 Tmc5 Tmc6 Tmc8 Tmeff1 Tmem106a Tmem108 Tmem140 Tmem145 Tmem51 Tmem53
Tmem59 Tmem60 Tmem63a Tmem67 Tmem74 Tmem79 Tmem87b Tmem9 Tmod3 Tmsb10 Tmsb4x Tmtc3 Tmub1 Tnfaip3 Tnfaip6 Tnfrsf12a Tnfrsf19 Tnfrsf1b Tnip1 Tnk2 Tnn Tnrc6b Tnrc6c Tns3 Tob2
Tomm40l Top3a Tpbg Tpd52 Tpk1 Tpm3 Tpm4 Trappc3 Trappc6a Trerf1 Trh Triap1 Trib2 Trib3 Trim16 Trim2 Trim25 Trim28 Trim36 Trim62 Trim66 Trim71 Trim8 Trip12 Trit1
Trp53 Trpm1 Trps1 Tshz2 Tsku Tsnaxip1 Tspan15 Tspan9 Ttc24 Ttc9b Ttf1 Ttn Ttyh1 Tuba1a Tubb2b Tubg2 Twsg1 Txnl4b Tyro3 Uaca Ubap2 Ubb Ube2v2 Ube4a Ubl3
Ubtf Uchl1 Uck2 Ufm1 Uhrf1 Uhrf2 Unc13b Unc13d Unc5b Unc5cl Uncx Upk1b Upp1 Uprt Urm1 Usp1 Usp28 Usp3 Usp44 Usp48 Usp5 Usp9x Utf1 Utrn Uts2r
Vangl1 Vapa Vav3 Vegfc Vim Vpreb3 Vps11 Vps54 Wasf1 Wasf3 Wdr37 Wdr47 Wdr5 Wdr82 Wee1 Wnt11 Wnt3 Wnt8a Wsb2 Wwtr1 Xkr4 Xkr9 Xrn2 Ybx1 Yipf5
Ypel2 Ywhag Ywhaq Ywhaz Yy1 Zbed3 Zbtb1 Zbtb16 Zbtb33 Zbtb34 Zbtb7a Zbtb7b Zbtb8os Zc3h11a Zc3hav1 Zcchc8 Zcchc9 Zcrb1 Zdhhc14 Zfand1 Zfp36l1 Zfp42 Zfp57 Zfp64 Zfp69
Zfpm2 Zfr Zfyve28 Zic1 Zic2 Zic4 Zic5 Zmat5 Zscan10 Zscan2 Zswim1

Set: TCF3 18347094 ChIP-ChIP MESCs Mouse
Study: PMID:18347094
